Organism: Bos taurus
Source: Gene Ontology annotations
Aspect: biological process
Evidence codes: IEA electronic annotation

Genes annotated directly (3):
- GDA (guanine deaminase): involved in, IEA
- NT5C1A (5'-nucleotidase, cytosolic IA): involved in, IEA
- URAD (ureidoimidazoline (2-oxo-4-hydroxy-4-carboxy-5-) decarboxylase): involved in, IEA

GO term: dGMP catabolic process
The chemical reactions and pathways resulting in the breakdown of dGMP, deoxyguanosine monophosphate (2'-deoxyguanosine 5'-phosphate).
Identifier: GO:0046055
Synonyms: dGMP breakdown; dGMP catabolism; dGMP degradation
Parent terms: is a purine deoxyribonucleotide catabolic process; is a purine deoxyribonucleoside monophosphate catabolic process; is a dGMP metabolic process
